GO term: RNA export from nucleus
Species: Sus scrofa
Database: Gene Ontology annotations
Description: The directed movement of RNA from the nucleus to the cytoplasm.
Identifier: GO:0006405
Synonyms: RNA export from cell nucleus; RNA export out of nucleus; RNA transport from nucleus to cytoplasm; RNA-nucleus export
Parent terms: is a RNA transport; is a nuclear export
Child terms with annotated genes: mRNA export from nucleus (50); snRNA export from nucleus (3); tRNA export from nucleus (2); pre-miRNA export from nucleus (1)
Aspect: biological process
Evidence codes: IBA biological aspect of ancestor

Genes annotated directly: involved in, IBA (16):
- RAE1 (ribonucleic acid export 1)
- A0A8W4FJ50
- NUP214 (nucleoporin 214)
- NUP188 (nucleoporin 188)
- A0A8W4F7V8
- XPO5 (exportin 5)
- NPAP1 (nuclear pore associated protein 1)
- NUP62 (nucleoporin 62)
- A0A8W4FRL2
- A0A8W4FF30
- LOC110258677
- NUP98 (nucleoporin 98 and 96 precursor)
- F1SRM6
- NUP155 (nucleoporin 155)
- NUP153 (nucleoporin 153)
- POM121C (POM121 transmembrane nucleoporin C)

Further genes annotated to more specific terms (52):
- A0A8W4F892
- ZC3H11A (zinc finger CCCH-type containing 11A)
- NCBP2 (nuclear cap binding protein subunit 2)
- RBM8A (RNA binding motif protein 8A)
- NXT1 (nuclear transport factor 2 like export factor 1)
- POLDIP3 (DNA polymerase delta interacting protein 3)
- NUP85 (nucleoporin 85)
- THOC3 (THO complex subunit 3)
- YTHDC1 (YTH N6-methyladenosine RNA binding protein C1)
- SEM1 (SEM1, 26S proteasome complex subunit)
- NCBP1 (nuclear cap binding protein subunit 1)
- DDX19B (DEAD-box helicase 19B)
- NUP88 (nucleoporin 88)
- NUP160 (nucleoporin 160)
- FYTTD1 (forty-two-three domain containing 1)
- XPOT (exportin for tRNA)
- EIF4A3 (eukaryotic translation initiation factor 4A3)
- LOC100524144 (ATP-dependent RNA helicase DDX19A)
- PABPN1 (poly(A) binding protein nuclear 1)
- NUP93 (nucleoporin 93)
- THOC1 (THO complex subunit 1)
- PHAX (phosphorylated adaptor for RNA export)
- DDX25 (DEAD-box helicase 25)
- THOC5 (THO complex subunit 5)
- NCBP3 (nuclear cap binding subunit 3)
- GLE1 (GLE1 RNA export mediator)
- TPR (translocated promoter region, nuclear basket protein)
- MCM3AP (minichromosome maintenance complex component 3 associated protein)
- NUP107 (nucleoporin 107)
- NXT2 (nuclear transport factor 2 like export factor 2)
- DDX39A (DExD-box helicase 39A)
- RBM15B (RNA binding motif protein 15B)
- NXF1 (nuclear RNA export factor 1)
- NCBP2L
- SRSF3 (serine and arginine rich splicing factor 3)
- SSB (small RNA binding exonuclease protection factor La)
- PCID2 (PCI domain containing 2)
- A0A5G2QIU1
- THOC2 (THO complex subunit 2)
- ENY2 (ENY2 transcription and export complex 2 subunit)
- XPO1 (exportin 1)
- F1RYG3
- DDX39B (DExD-box helicase 39B)
- A0A8W4FGL5
- CHTOP (chromatin target of PRMT1)
- FMR1 (Fragile X messenger ribonucleoprotein 1)
- SARNP (SAP domain containing ribonucleoprotein)
- ZC3H11D (zinc finger CCCH-type containing 11D)
- MAGOH (mago homolog, exon junction complex subunit)
- F1RYG7
- NUP133 (nucleoporin 133)
- THOC6 (THO complex subunit 6)
